male meiosis cytokinesis
Drosophila melanogaster, Gene Ontology annotations

A cell cycle process that occurs as part of the male meiotic cell cycle and results in the division of the cytoplasm of a cell to produce two daughter cells.

Identifier: GO:0007112
Synonyms: cytokinesis after male meiosis; cytokinesis involved in male meiotic cell cycle
Parent terms: is a meiotic cytokinesis; part of male meiotic nuclear division
Aspect: biological process
Evidence codes: IBA biological aspect of ancestor; IMP mutant phenotype

Genes annotated directly (29):
- alphaCOP (Coat Protein (coatomer) alpha): involved in, IMP PMID:22553212
- Arf1 (ADP ribosylation factor 1): involved in, IMP PMID:22553212
- Arf6 (ADP ribosylation factor 6): involved in, IMP PMID:18039970
- aust (australin): involved in, IMP PMID:18268101
- bond (james bond): involved in, IMP PMID:18804373
- brun (brunelleschi): involved in, IMP PMID:19934220
- Cog3 (Component of oligomeric golgi complex 3): involved in, IMP PMID:22946051
- Cog7 (Component of oligomeric golgi complex 7): involved in, IMP PMID:22946051
- fwd (four wheel drive): involved in, IMP PMID:10934029; IMP PMID:17914057; IMP PMID:19995935
- fws (four way stop): involved in, IMP PMID:12529436
- gammaCOP (Coat Protein (coatomer) gamma): involved in, IMP PMID:22553212
- Grip128 (Grip128): involved in, IMP PMID:16971473
- Grip75 (Grip75): involved in, IMP PMID:16971473
- hyd (hyperplastic discs): involved in, IMP PMID:20604743
- KrT95D (Krueppel target at 95D): involved in, IMP PMID:39999877
- Mer (Merlin): involved in, IMP PMID:18186933
- nesd (nessun dorma): involved in, IMP PMID:21187330; IBA
- pAbp (poly(A) binding protein): involved in, IMP PMID:20604743
- polo (polo): involved in, IMP PMID:9813088
- Rab1 (Rab1): involved in, IMP PMID:28100664
- Rab11 (Rab11): involved in, IMP PMID:17914057
- Rint1 (RAD50 interactor 1): involved in, IMP PMID:22685323
- sau (sauron): involved in, IMP PMID:24786584
- scra (scraps): involved in, IMP PMID:20237160
- sti (sticky): involved in, IMP PMID:15371536
- Synd (Syndapin): involved in, IMP PMID:23926047
- Syx5 (Syntaxin 5): involved in, IMP PMID:12435359
- vib (vibrator): involved in, IMP PMID:17914057
- Zw10 (Zeste-white 10): involved in, IMP PMID:22685323
